response to lipoprotein particle
Homo sapiens, Harmonizome dataset GO Biological Process Annotations 2015

Any process that results in a change in state or activity of a cell or an organism (in terms of movement, secretion, enzyme production, gene expression, etc.) as a result of a lipoprotein particle stimulus. (Gene Ontology, GO_0055094)

Link: http://amigo.geneontology.org/amigo/term/GO:0055094
Set type: biological process

Genes (9):
- ABCA1 (ATP binding cassette subfamily A member 1)
- ABCG1 (ATP binding cassette subfamily G member 1)
- ADAM17 (ADAM metallopeptidase domain 17)
- CCL2 (C-C motif chemokine ligand 2)
- HMGCS1 (3-hydroxy-3-methylglutaryl-CoA synthase 1)
- NPC1 (NPC intracellular cholesterol transporter 1)
- PPARG (peroxisome proliferator activated receptor gamma)
- SIGLEC15 (sialic acid binding Ig like lectin 15)
- SREBF2 (sterol regulatory element binding transcription factor 2)
